Gene list: CORONARY ARTERY DISEASE
Species: Homo sapiens
Database: Enrichr library GWAS Catalog 2025
Set type: genes mapped to variants associated with a trait
Resource: https://www.ebi.ac.uk/gwas

Genes (515):
ABCA1, ABCA8, ABCC10, ABCG5, ABCG8, ABHD2, ABO, ABTB3, ACAD10, ACTL7B, ACTR2, ACTRT2, ADAMTS3, ADAMTS7, ADAMTSL4, ADCY3, ADGRL3, ADORA2A, AGT, AHDC1, AIDA, AKAP12, AKAP13, ALDH2, AMT,
ANGPTL4, ANKRD13B, ANKRD31, ANKRD6, ANKS1A, ANP32B, AP1M1, APOA1, APOA4, APOA5, APOB, APOC1, APOE, APOH, ARHGAP15, ARHGAP20, ARHGAP26, ARHGAP42, ARHGEF12, ARHGEF26, ARID4A, ARL15, AS3MT, ASZ1, ATF3,
ATF6B, ATP1B1, ATP2B1, ATXN2, B4GALNT2, B9D2, BCAP29, BCAR1, BCAS3, BDNF, BET1L, BLM, BLTP3A, BMAL1, BMP1, BMPR1B, BSN, BSND, BUD13, C1GALT1, C1S, C2, C5, CABIN1, CALCRL,
CAPN9, CARF, CARMIL1, CASTOR1, CCDC92, CCDC97, CCM2, CCNL1, CCT6A, CD109, CD300LF, CDC123, CDC25A, CDH13, CDH17, CDKN1A, CDKN2A, CDKN2B, CELSR2, CENPO, CENPW, CEP120, CETP, CFAP161, CFB,
CFDP1, CHRNB4, CKB, CLCN6, CLOCK, CNNM2, CNPY4, COL4A1, COL4A2, COL4A4, COL6A3, COPRS, COPS8, CORO6, CSNK1G2, CTAGE1, CTSS, CUX2, CWF19L2, CXCL12, CXCL8, CYP17A1, CYP2A13, CYP2B6, CYP46A1,
DAB1, DAB2IP, DAGLB, DCLK2, DCLRE1B, DDX41, DDX59, DENND5A, DHX38, DHX58, DNAH10, DNAJC13, DOCK5, DOCK6, DOK3, DOK7, DPYD, DSTN, DUS4L, DYM, DYNC2H1, DYNC2LI1, EDN1, EDNRA, EFCAB13,
EFHD1, EHBP1, EHBP1L1, EIF2B2, ELL, EML1, EPOR, ETV1, EXOC3L2, EXOC6, FAM89B, FAP, FARP1, FBF1, FBXL20, FCHO1, FDX1, FES, FGD5, FGD6, FGF1, FGF5, FGFR2, FHL3, FHL5,
FIGN, FKBP5, FLT1, FN1, FNDC1, FNDC3B, FOXA3, FOXC1, FOXL1, FURIN, GALNT2, GDPD5, GEM, GFOD1, GGCX, GGT7, GIGYF2, GIP, GMDS, GOSR2, GPR149, GRB14, GUCY1A1, GUCY1B1, GUK1,
HDAC9, HDGFL1, HERPUD1, HGFAC, HHIPL1, HIVEP2, HMGCR, HNF1A, HNRNPD, HNRNPM, HOXC4, HPR, HSD17B12, HSF2BP, HSPB9, HTRA1, IBTK, IFI35, IFIH1, IFT140, IGF2BP2, IGF2R, IL38, IL6R, ILRUN,
IRX1, ITGA1, ITGB5, ITPKA, JCAD, KANK2, KAT2A, KCNAB1, KCNE2, KCNH7, KCNJ13, KCNK5, KCTD10, KIAA1217, KLF2, KLF4, KLHL29, KSR2, LDAH, LDLR, LDLRAD2, LINGO4, LIPA, LIPG, LMOD1,
LOX, LOXL1, LPA, LPL, LRATD2, LRP1, LRRC10B, LYRM2, MAD1L1, MAD2L1, MAP1S, MAP3K1, MAP3K11, MAP3K7CL, MAP9, MARCHF1, MARK3, MAST4, MAT2A, MBLAC1, MBTD1, MC4R, MCF2L, MCL1, MDN1,
MERTK, MFGE8, MIA3, MICB, MITF, MMP24, MMP9, MORF4L1, MORN1, MPHOSPH10, MRAS, MREG, MRPL14, MRTFA, MSL2, MTHFR, MUC22, MYH11, MYO9B, N4BP2L2, NAT2, NBEAL1, NCALD, NCOA6, NDUFA12,
NEDD9, NEK9, NELFE, NFIB, NGF, NME7, NOA1, NOS3, NPC1, NR2C1, NRP1, NRSN1, NT5C2, OIT3, OR52E4, OSM, OSR1, PALLD, PARP1, PARP12, PBX2, PCCB, PCIF1, PCNX3, PCSK9,
PDE5A, PDGFD, PDLIM5, PDLIM7, PDS5B, PECAM1, PEMT, PGPEP1, PHACTR1, PHB1, PID1, PKD1L3, PKD2L1, PKN2, PLCB2, PLCE1, PLCG2, PLCL1, PLEKHA7, PLEKHG1, PLEKHH2, PLG, PLPP3, PMAIP1, POLR2B,
PPFIA1, PPHLN1, PRAM1, PRDM16, PRDM6, PRDM8, PREX1, PRIM2, PRKAR1A, PRKCE, PRKD2, PRKG1, PROCR, PSD3, PSRC1, PTK7, QRICH1, R3HDM2, RAB37, RAB5C, RAC1, RAI1, RASD1, RASGEF1B, RASSF10,
RBPMS2, RDX, REST, RGL3, RGS12, RGS19, RHOA, RND2, RNF213, RPH3A, RRBP1, RRP1B, RSBN1, RTF1, SAYSD1, SCAF11, SCARB1, SCML4, SELENOI, SEMA5A, SERPINA1, SERPINA2, SERPINH1, SETD9, SF3A3,
SFT2D3, SFTPC, SH2B3, SH2D6, SHOC1, SHROOM3, SIPA1, SIRT3, SKI, SKIC2, SLC22A3, SLC22A4, SLC25A21, SLC2A12, SLC5A3, SLC9A8, SMAD3, SMAD7, SMAD9, SMARCA4, SMG6, SMUG1, SORBS2, SORT1, SOX6,
SPATA2, SPC24, SPECC1L, SPINK2, SPRED2, SRFBP1, ST3GAL4, STAG1, STN1, STOML1, SUSD2, SVEP1, SWAP70, SWSAP1, SYMPK, TAB2, TAF6, TAS2R1, TBC1D7-LOC100130357, TBX2, TBX20, TBXAS1, TCF21, TCF7L2, TCTA,
TDRD15, TDRKH, TEK, TENT4A, TGFB1, THADA, THSD7A, TLCD5, TLNRD1, TMED10, TMEM106B, TMEM17, TMEM204, TMEM91, TMOD4, TNS1, TNXB, TOMM40, TRIB1, TRIM22, TRIM5, TRPA1, TSPAN14, TSPAN9, TTC29,
TTC32, TTC34, TTC39B, TWIST1, TXNL4B, UBE3B, UMPS, UNC5C, USP43, VAMP5, VAMP8, VANGL1, VAT1, VEGFA, VPS11, VPS33B, VWDE, WBP1L, WDR11, WDR12, WDR33, WNT9B, WT1, XKR4, YBX3,
ZBTB46, ZC3HC1, ZEB2, ZFPM2, ZHX3, ZNF32, ZNF335, ZNF507, ZNF652, ZNF77, ZNF787, ZNF827, ZNF831, ZNRD2, ZPR1
